Organism: Mus musculus
Source: miEAA, GO Annotations indirect mature

microRNAs (1):
- mmu-miR-34a-5p

microRNA set: positive regulation of complement activation, classical pathway (GO:0045960)
